# negative regulation of B cell proliferation

Organism: Bos taurus
Source: Gene Ontology annotations
Aspect: biological process
Evidence codes: IBA biological aspect of ancestor; IEA electronic annotation; ISS sequence or structural similarity

Any process that stops, prevents or reduces the rate or extent of B cell proliferation.

Genes annotated directly (5):
- TNFRSF21 (TNF receptor superfamily member 21): involved in, IEA
- CTLA4 (cytotoxic T-lymphocyte associated protein 4): involved in, IEA
- TYROBP (transmembrane immune signaling adaptor TYROBP): involved in, IBA; IEA
- RC3H1 (ring finger and CCCH-type domains 1): involved in, IEA
- IL10 (interleukin 10): involved in, ISS

Identifier: GO:0030889
Synonyms: down regulation of B cell proliferation; down-regulation of B cell proliferation; downregulation of B cell proliferation; negative regulation of B lymphocyte proliferation; negative regulation of B-cell proliferation; negative regulation of B-lymphocyte proliferation
Parent terms: is a regulation of B cell proliferation; is a negative regulation of lymphocyte proliferation; is a negative regulation of B cell activation
Regulates: negatively regulates B cell proliferation
